Organism: Rattus norvegicus
Source: Gene Ontology annotations
Aspect: molecular function
Evidence codes: ISO sequence orthology

Genes annotated directly (1):
- Mettl8: enables, ISO

Shown not to apply (1):
- Mettl8 : enables, ISO

Further genes annotated to more specific terms (11):
Rnmt, Nsun4, Mettl1, Mettl3, Hpd, Mettl14, Mettl16, Tmt1a, Trmt61a, Pcif1, Nsun2

GO term: mRNA methyltransferase activity
Catalysis of the transfer of a methyl group from S-adenosyl-L-methionine to a nucleoside residue in an mRNA molecule.
Identifier: GO:0008174
Parent terms: is a RNA methyltransferase activity; is a S-adenosylmethionine-dependent methyltransferase activity
Child terms with annotated genes: mRNA m(6)A methyltransferase activity (5); mRNA 5'-cap (guanine-N7-)-methyltransferase activity (1); mRNA (2'-O-methyladenosine-N6-)-methyltransferase activity (2); mRNA (adenine-N1-)-methyltransferase activity (1); mRNA (cytidine-5-)-methyltransferase activity (2); internal mRNA (guanine-N7-)-methyltransferase activity (1)
